MFH290
Homo sapiens, Probes & Drugs

Targets (21):
- CDK9 (cyclin dependent kinase 9): biochemical pActivity 6.94
- CDK5R1 (cyclin dependent kinase 5 regulatory subunit 1): biochemical pActivity 5.95
- CDK12 (cyclin dependent kinase 12): inhibitor; biochemical pActivity 7.6
- CCNE1 (cyclin E1): biochemical pActivity 6.44
- CDK8 (cyclin dependent kinase 8): biochemical pActivity 5.35
- CCNK (cyclin K): biochemical pActivity 7.31
- CDK7 (cyclin dependent kinase 7): biochemical pActivity 5.22
- CCNA1 (cyclin A1): cellular pActivity 6.92
- CCNB1 (cyclin B1): biochemical pActivity 5.83
- CDK2 (cyclin dependent kinase 2): cellular pActivity 6.92
- CDK5 (cyclin dependent kinase 5): biochemical pActivity 5.95
- CDK3 (cyclin dependent kinase 3): biochemical pActivity 6.44
- CDK14 (cyclin dependent kinase 14): cellular pActivity 5.5
- CCNT1 (cyclin T1): biochemical pActivity 6.94
- CCNH (cyclin H): biochemical pActivity 5.22
- CDK16 (cyclin dependent kinase 16): cellular pActivity 5.42
- CCNY (cyclin Y): cellular pActivity 5.42
- MNAT1 (MNAT1 component of CDK activating kinase): biochemical pActivity 5.22
- CDK1 (cyclin dependent kinase 1): biochemical pActivity 5.83
- CDK13 (cyclin dependent kinase 13): inhibitor; covalent; biochemical pActivity 7.31
- CCNC (cyclin C): biochemical pActivity 5.35
